Organism: Homo sapiens
Source: Enrichr library Virus-Host PPI P-HIPSTer 2020
Set type: human proteins that interact, or are predicted to interact, with a virus or viral protein
Resource: http://phipster.org/

Genes (82):
- YWHAH (tyrosine 3-monooxygenase/tryptophan 5-monooxygenase activation protein eta)
- YWHAQ (tyrosine 3-monooxygenase/tryptophan 5-monooxygenase activation protein theta)
- SRC (SRC proto-oncogene, non-receptor tyrosine kinase)
- NPM1 (nucleophosmin 1)
- CUL3 (cullin 3)
- SQSTM1 (sequestosome 1)
- PAICS (phosphoribosylaminoimidazole carboxylase and phosphoribosylaminoimidazolesuccinocarboxamide synthase)
- SPINT3 (serine peptidase inhibitor, Kunitz type 3)
- YWHAZ (tyrosine 3-monooxygenase/tryptophan 5-monooxygenase activation protein zeta)
- ASAP1 (ArfGAP with SH3 domain, ankyrin repeat and PH domain 1)
- ING4 (inhibitor of growth family member 4)
- HSP90AB1 (heat shock protein 90 alpha family class B member 1)
- COL6A3 (collagen type VI alpha 3 chain)
- FN1 (fibronectin 1)
- CSNK2A1 (casein kinase 2 alpha 1)
- EGFR (epidermal growth factor receptor)
- APP (amyloid beta precursor protein)
- PIN1 (peptidylprolyl cis/trans isomerase, NIMA-interacting 1)
- SPINT1 (serine peptidase inhibitor, Kunitz type 1)
- UBC (ubiquitin C)
- GRB2 (growth factor receptor bound protein 2)
- PAPLN (papilin, proteoglycan like sulfated glycoprotein)
- SPINT2 (serine peptidase inhibitor, Kunitz type 2)
- APLP2 (amyloid beta precursor like protein 2)
- ING2 (inhibitor of growth family member 2)
- RABGGTA (Rab geranylgeranyltransferase subunit alpha)
- MSN (moesin)
- XIAP (X-linked inhibitor of apoptosis)
- STAT3 (signal transducer and activator of transcription 3)
- TFPI (tissue factor pathway inhibitor)
- ARRB2 (arrestin beta 2)
- SPTAN1 (spectrin alpha, non-erythrocytic 1)
- BAG3 (BAG cochaperone 3)
- MAFB (MAF bZIP transcription factor B)
- BIRC3 (baculoviral IAP repeat containing 3)
- ILK (integrin linked kinase)
- CDKN2A (cyclin dependent kinase inhibitor 2A)
- PSME2 (proteasome activator subunit 2)
- EPPIN (epididymal peptidase inhibitor)
- PABPC1 (poly(A) binding protein cytoplasmic 1)
- ITGA4 (integrin subunit alpha 4)
- HSP90AA1 (heat shock protein 90 alpha family class A member 1)
- B2M (beta-2-microglobulin)
- COL28A1 (collagen type XXVIII alpha 1 chain)
- HSPA5 (heat shock protein family A (Hsp70) member 5)
- NCK1 (NCK adaptor protein 1)
- HSPA8 (heat shock protein family A (Hsp70) member 8)
- YWHAB (tyrosine 3-monooxygenase/tryptophan 5-monooxygenase activation protein beta)
- BIRC2 (baculoviral IAP repeat containing 2)
- WFIKKN2 (WAP, follistatin/kazal, immunoglobulin, kunitz and netrin domain containing 2)
- WFIKKN1 (WAP, follistatin/kazal, immunoglobulin, kunitz and netrin domain containing 1)
- SMAD3 (SMAD family member 3)
- VCAM1 (vascular cell adhesion molecule 1)
- STAT1 (signal transducer and activator of transcription 1)
- YWHAE (tyrosine 3-monooxygenase/tryptophan 5-monooxygenase activation protein epsilon)
- IGSF8 (immunoglobulin superfamily member 8)
- TP53 (tumor protein p53)
- TFPI2 (tissue factor pathway inhibitor 2)
- SPINT4 (serine peptidase inhibitor, Kunitz type 4)
- NFKB1 (nuclear factor kappa B subunit 1)
- VCP (valosin containing protein)
- SUMO2 (small ubiquitin like modifier 2)
- COQ7 (coenzyme Q7, hydroxylase)
- SFN (stratifin)
- DNMBP (dynamin binding protein)
- CDK2 (cyclin dependent kinase 2)
- COL7A1 (collagen type VII alpha 1 chain)
- WFDC8 (WAP four-disulfide core domain 8)
- RAD23B (RAD23 nucleotide excision repair protein B)
- ANXA11 (annexin A11)
- AMBP (alpha-1-microglobulin/bikunin precursor)
- GRIN3A (glutamate ionotropic receptor NMDA type subunit 3A)
- CUL1 (cullin 1)
- BRCA1 (BRCA1 DNA repair associated)
- GSK3B (glycogen synthase kinase 3 beta)
- AP2A1 (adaptor related protein complex 2 subunit alpha 1)
- EP300 (EP300 lysine acetyltransferase)
- CTNNB1 (catenin beta 1)
- YWHAG (tyrosine 3-monooxygenase/tryptophan 5-monooxygenase activation protein gamma)
- ATM (ATM serine/threonine kinase)
- NPHP3 (nephrocystin 3)
- ESR1 (estrogen receptor 1)

Set: Japanese encephalitis virus hypothetical protein
